GCNT1
Homo sapiens, Harmonizome dataset Pathway Commons Protein-Protein Interactions

glucosaminyl (N-acetyl) transferase 1, core 2. This gene is a member of the beta-1,6-N-acetylglucosaminyltransferase gene family. It is essential to the formation of Gal beta 1-3(GlcNAc beta 1-6)GalNAc structures and the core 2 O-glycan branch. The gene coding this enzyme was originally mapped to 9q21, but was later localized to 9q13. Multiple alternatively spliced variants, encoding the same protein, have been identified. [provided by RefSeq, Jul 2008] (NCBI Entrez Gene Database, 2650)

Link: http://www.ncbi.nlm.nih.gov/gene/2650
Set type: interacting protein
Association: protein-protein associations from low-throughput or high-throughput protein-protein interaction data
Measurement: association by data aggregation

Genes (31):
CCDC80, CCT7, CLTC, GOLPH3, HSPA14, LAP3, MUC1, MUC12, MUC13, MUC15, MUC16, MUC17, MUC19, MUC2, MUC20, MUC21, MUC3A, MUC3B, MUC4, MUC5AC, MUC5B, MUC6, MUC7, MUCL1, OSBPL1A,
PARVA, PRKCB, RSU1, SEC24D, STMN2, VPS36
